Organism: Saccharomyces cerevisiae S288C
Source: Saccharomyces Genome Database phenotype annotations

Genes whose perturbation gives this phenotype (5):
- BDF1 (chromatin-binding protein BDF1): null, homozygous diploid, majority of cells fail to enter meiosis I remaining mononucleate, a subset undergo MI but remain bin PMID:7791775
- NPR3 (Npr3p): null, homozygous diploid PMID:18069899
- EAF1 (Eaf1p): null, homozygous diploid PMID:18069899
- CST9 (SUMO ligase CST9): reduction of function, classical genetics PMID:23593021
- RIM4 (Rim4p): null, homozygous diploid, during a meiotic time course, the null mutant remains mononucleate after 25 hours in sporulation med PMID:11713679; null, homozygous diploid, fails to initiate meiosis by 12 hours in sporulation medium PMID:40997106

Phenotype: meiosis: absent
A specialized cell division in which a single diploid cell undergoes two nuclear divisions following a single round of DNA replication in order to produce four daughter cells that contain half the number of chromosomes as the diploid cell.
